Gene set: positive regulation of secretion (GO:0051047)
Species: Caenorhabditis elegans
Database: WormEnrichr library GO Biological Process AutoRIF
Set type: genes linked to the term through PubMed papers that mention both

Genes (38):
arf-6 blmp-1 C54G4.4 ced-3 ced-4 ced-9 clec-151 clec-29 clec-34 clec-60 cpr-1 daf-15 daf-16 daf-4 dbl-1 dre-1 egl-1 elt-2 fbf-2 fpn-1.1 let-23 lin-3 mlt-10 mrp-1 nrde-1
nrde-2 nrde-3 nrde-4 pmk-1 sek-1 skn-1 sma-6 swsn-4 tax-6 unc-2 unc-55 unc-8 wee-1.3
